# Situs Inversus

Organism: Homo sapiens
Source: Enrichr library GeDiPNet 2023
Set type: genes associated with a disease
Resource: http://gedipnet.bicnirrh.res.in/

Genes (108):
ACTG2, ACVR2B, AHI1, ANKS3, ANKS6, ARL13B, ARL3, ARMC9, B9D1, B9D2, CC2D2A, CCDC39, CCDC40, CCNO, CEP104, CEP120, CEP290, CEP41, CEP55, CFAP298, CFAP300, CFAP52, CFAP53, CFC1, CITED2,
CPLANE1, CSPP1, DNAAF1, DNAAF11, DNAAF19, DNAAF2, DNAAF3, DNAAF4, DNAAF5, DNAAF6, DNAH1, DNAH11, DNAH5, DNAH7, DNAH9, DNAI1, DNAI2, DNAJB13, DNAL1, DRC1, DRC2, DRC4, DYNC2LI1, EVC, EVC2,
FAM187A, GAS2L2, GLI1, HES7, HYDIN, HYLS1, INPP5E, IRF6, KATNIP, KIAA0586, LETM1, LRRC56, MCIDAS, MKS1, MMP21, MSX1, NECTIN1, NELFA, NME7, NME8, NODAL, NPHP3, NPHP3-ACAD11, NSD2, ODAD1,
ODAD2, ODAD3, ODAD4, OFD1, OTX2, PIBF1, PIEZO2, PKD1L1, PQBP1, PRRX1, RPGR, RPGRIP1, RPGRIP1L, RSPH1, RSPH3, RSPH4A, RSPH9, SPAG1, STK36, TCTN1, TCTN2, TMEM107, TMEM216, TMEM231, TMEM237,
TMEM67, TP63, UBR1, USP11, WDPCP, WT1, ZIC3, ZMYND10
